# ZBTB18 (zinc finger and BTB domain containing 18)

Organism: Homo sapiens
Source: ChEA3 tissue library, retina
Content: genes co-expressed with the factor in samples of this tissue

Co-expressed genes (300):
MATR3, PDIK1L, GPM6A, TRIM9, EPC2, CXXC4, FAM184A, KMT5B, STXBP5L, TADA1, ZNF197, RCOR3, YTHDC1, BTAF1, USPL1, MACO1, PRDM1, GLCCI1, SF3B1, TOP2B, AKT3, MSL2, C9orf72, SAMTOR, BCLAF1,
CCNT2, RASGEF1B, SECISBP2, SPAST, CCNG2, ZSCAN12, NEUROD1, GUCY1A2, VXN, CILK1, ZNF502, NEUROD4, ARL5B, ZHX1, TMEM170B, ARMC8, RBBP4, SNAPC3, ZMYM2, SMARCA5, CNOT6L, RSBN1, USP47, ZNF138, CASD1,
KDM5B, CREB1, CRACD, PUM2, RP11-213G2.3, PTBP2, RIMBP2, ZNF654, P2RY1, ACVR2A, BHLHE22, MIER3, AGO4, PLCL2, JMY, GRIK3, U2SURP, CLASP2, GPBP1, DACH1, ZNF354C, RALGPS2, ROBO2, KCNK3, CNOT7,
ZNF510, ZDHHC17, CIB4, UBXN7, NRCAM, PRKRA, KDM3A, N4BP2, LHX4, CSRNP3, C2CD5, EML1, RLF, TTLL7, TTC21B, ZNF608, MMD2, NAA16, SMIM13, ZNF879, TRMT13, SLC22A23, EMSY, CCDC181, CERKL,
SRPK2, AASDH, IQCB1, ZFP62, ARID4B, RFX3, SCARB2, ZNF721, ZNF10, AMER2, PAPOLG, NSD3, GTF2I, SLAIN1, ATF7IP, LCORL, CNTRL, PAN3, ZSCAN26, THAP9, MTF2, MARCHF1, MED13L, DNMT3A, MEIS2,
STAG1, KIAA1958, HSF2, PMS1, EPM2AIP1, SOX4, EPC1, INTS8, SENP7, ZBTB44, LATS1, PCM1, BTBD8, RHBDL3, DHX9, CLK1, WDR35, LHX9, LZTFL1, ZNF84, DPY19L2, ZBTB10, ZFP37, MAPK8, CEP290,
FBXW7, LCA5, ZNF678, STOX2, NR1D2, RNF38, ZNF638, AC125232.1, PPP4R3B, ZBTB26, LARP1B, ZNF189, EPHA7, SSBP2, SP4, PCF11, CRBN, NCAM1, RBAK, EML4, AFTPH, EFCAB7, MLLT10, METTL14, UBXN4,
REPS1, PRP4K, MAP4K3, MAGI1, TXNDC16, ZNF22, IPMK, RCBTB1, GKAP1, REV1, TTC32, OSGEPL1, RHOT1, RB1CC1, CREBZF, PNISR, CEP85L, NOL4, ZNF518A, TRIM24, ZMYM5, TNKS, TRIB2, RBPJ, RBM8A,
SMARCAD1, ARL6, RASA4CP, PTAR1, EPB41, DYRK2, RSRC2, MAB21L1, ZNF318, EPB41L5, NR2C2, SRRM4, MTERF2, PPM1A, CAND1, GRIP1, MEIS1, MPPED2, TET3, TIA1, ING3, RMND5A, OGA, WDCP, KIDINS220,
PPM1L, MATCAP2, CTDSPL2, EIF4A2, ZKSCAN7, CNOT6, PTPRZ1, FAM117B, CHRNB4, ZBTB41, DCLK2, RBM12B, ZSCAN23, FUBP1, PHIP, LSM11, ZNF184, ZNF518B, KMT2E, GTF2IRD2B, VPS36, ANGPTL1, KLF12, CHD7, RBM6,
RGS16, FAN1, LYSMD1, SP3, GDAP1, PGAP1, ZNF3, TFAMP1, TSTD2, CLK4, RNF144A, NBEA, ZNF454, PCDHA3, EPHA3, WDR48, HFM1, CADPS, KLHL23, QTMAN, ANKRD46, FZD3, GSE1, MAP3K4, SLC25A27,
ZNF488, LCOR, PROKR1, MARCHF8, ZBED8L, TRIM33, DOP1A, PIAS1, OR9K1P, H3-3A, ADGRB3, CHD1, STRADB, HNRNPU, ORMDL1, MRLN, RPL12P30, ZNF143, RSF1, MRPS31P5, DMTF1, ODR4, DCTN4, CCDC88A, THSD7A
